Organism: Homo sapiens
Source: Probes & Drugs

Targets (6):
- HPGD (15-hydroxyprostaglandin dehydrogenase): biochemical pActivity 4.75
- FFP: biochemical pActivity 4.6
- GAA (alpha glucosidase): biochemical pActivity 4.65
- NPSR1 (neuropeptide S receptor 1): biochemical pActivity 5.0
- LMNA (lamin A/C): biochemical pActivity 4.85
- AMPC: biochemical pActivity 5.4

Compound: WAY-327370
